# osteogenesis imperfecta type 13

Organism: Danio rerio
Source: Alliance of Genome Resources disease annotations
Evidence codes: IC inferred by curator; IEA electronic annotation; TAS traceable author statement

An osteogenesis imperfecta that has material basis in mutation in the BMP1 gene on chromosome 8p21.

Associated genes (2):
- bmp1b (bone morphogenetic protein 1b): implicated via orthology, IEA based on BMP1 (Hsa)
- bmp1a (bone morphogenetic protein 1a): implicated, IC (sa2416) PMID:28884682; TAS (sa2416) PMID:30082390 | implicated via orthology, IEA based on BMP1 (Hsa)

Identifier: DOID:0110342
Synonyms: BMP1-related condition; OI13; OI, type XIII; osteogenesis imperfecta type XIII
Parent terms: is a autosomal recessive disease; is a osteogenesis imperfecta
